# TG(18:2(9Z,12Z)/20:4(5Z,8Z,11Z,14Z)/22:6(4Z,7Z,10Z,13Z,16Z,19Z))

Organism: Homo sapiens
Source: Harmonizome dataset HMDB Metabolites of Enzymes
Set type: metabolite
Association: protein-metabolite associations by manual literature curation
Measurement: association by literature curation

Genes (34):
APOA1, APOA4, APOA5, APOB, APOC3, APOE, CD36, CEL, CES1, CETP, CPT1A, CPT1B, CPT2, DGAT1, DGAT2, LIPA, LIPC, LIPE, LIPF, LIPG, LPL, MGLL, MOGAT1, MOGAT2, MOGAT3,
MTTP, P4HB, PLB1, PNLIP, PNLIPRP1, PNLIPRP2, PNPLA3, PNPLA4, SLC27A1

Link: http://www.hmdb.ca/metabolites/HMDB52694
